Organism: Homo sapiens
Source: miEAA, GO Annotations indirect mature

microRNAs (166):
hsa-miR-3133, hsa-miR-302b-5p, hsa-miR-193b-5p, hsa-miR-619-3p, hsa-miR-26b-5p, hsa-miR-3680-3p, hsa-miR-302d-5p, hsa-miR-181c-5p, hsa-miR-6819-5p, hsa-miR-135a-5p, hsa-miR-153-5p, hsa-miR-4716-5p, hsa-miR-133a-3p, hsa-miR-320b, hsa-miR-215-5p, hsa-miR-193b-3p, hsa-miR-6756-5p, hsa-miR-125b-1-3p, hsa-miR-193a-3p, hsa-miR-4664-5p, hsa-miR-15b-5p, hsa-miR-6739-5p, hsa-miR-4474-3p, hsa-miR-335-5p, hsa-miR-6765-3p,
hsa-miR-106a-5p, hsa-miR-608, hsa-miR-3064-3p, hsa-miR-375-3p, hsa-let-7e-5p, hsa-miR-550b-3p, hsa-miR-505-3p, hsa-miR-320a-3p, hsa-miR-192-5p, hsa-miR-4676-3p, hsa-miR-208b-5p, hsa-miR-4742-5p, hsa-miR-135b-5p, hsa-miR-6511a-5p, hsa-miR-6815-3p, hsa-miR-3714, hsa-miR-450b-5p, hsa-miR-6890-3p, hsa-miR-103a-2-5p, hsa-miR-18a-5p, hsa-miR-320c, hsa-miR-195-5p, hsa-miR-6811-5p, hsa-miR-3622b-3p, hsa-miR-7155-5p,
hsa-miR-3622a-3p, hsa-miR-6787-3p, hsa-miR-548bb-3p, hsa-miR-545-3p, hsa-miR-15a-5p, hsa-miR-1304-3p, hsa-miR-4799-5p, hsa-miR-6891-3p, hsa-miR-93-3p, hsa-miR-20a-5p, hsa-miR-6814-5p, hsa-miR-218-5p, hsa-miR-3615, hsa-miR-34a-5p, hsa-miR-4429, hsa-miR-892a, hsa-miR-2681-5p, hsa-miR-5011-5p, hsa-miR-452-5p, hsa-miR-106b-5p, hsa-miR-128-3p, hsa-miR-3140-3p, hsa-miR-20b-5p, hsa-miR-367-3p, hsa-miR-27b-3p,
hsa-miR-6766-5p, hsa-miR-19a-3p, hsa-miR-6812-5p, hsa-miR-181d-5p, hsa-miR-4772-3p, hsa-miR-561-3p, hsa-miR-4651, hsa-miR-190a-3p, hsa-miR-129-5p, hsa-miR-4318, hsa-miR-124-3p, hsa-miR-6072, hsa-miR-3924, hsa-miR-519d-3p, hsa-miR-155-5p, hsa-miR-576-5p, hsa-miR-532-5p, hsa-miR-25-3p, hsa-miR-4715-3p, hsa-miR-186-5p, hsa-miR-490-5p, hsa-miR-4774-5p, hsa-miR-153-3p, hsa-miR-208a-5p, hsa-miR-6737-5p,
hsa-miR-548ah-5p, hsa-miR-507, hsa-miR-3923, hsa-miR-6733-5p, hsa-miR-450a-1-3p, hsa-miR-557, hsa-miR-6809-5p, hsa-miR-93-5p, hsa-miR-17-5p, hsa-miR-8061, hsa-miR-4463, hsa-miR-3909, hsa-miR-4263, hsa-miR-100-3p, hsa-miR-1277-5p, hsa-miR-3609, hsa-miR-548z, hsa-miR-130a-3p, hsa-miR-6736-3p, hsa-miR-6852-3p, hsa-miR-363-3p, hsa-miR-181b-5p, hsa-let-7b-5p, hsa-miR-92a-3p, hsa-miR-1910-3p,
hsa-miR-32-3p, hsa-miR-4760-5p, hsa-miR-548ac, hsa-miR-181a-5p, hsa-miR-16-5p, hsa-miR-4446-5p, hsa-miR-4468, hsa-miR-302f, hsa-miR-7-5p, hsa-miR-548h-3p, hsa-miR-96-3p, hsa-miR-424-5p, hsa-miR-100-5p, hsa-miR-21-5p, hsa-miR-4693-5p, hsa-miR-6511b-5p, hsa-miR-5585-3p, hsa-miR-490-3p, hsa-miR-6747-5p, hsa-miR-6800-3p, hsa-miR-6838-5p, hsa-miR-302c-3p, hsa-miR-6077, hsa-miR-548d-3p, hsa-miR-299-3p,
hsa-miR-526b-3p, hsa-miR-9-3p, hsa-miR-92b-3p, hsa-miR-106b-3p, hsa-miR-497-5p, hsa-miR-892c-3p, hsa-miR-19b-3p, hsa-miR-3153, hsa-miR-4708-3p, hsa-miR-32-5p, hsa-miR-320d, hsa-miR-342-5p, hsa-miR-6884-3p, hsa-miR-27a-3p, hsa-miR-2467-3p, hsa-miR-548c-3p

microRNA set: aortic valve development (GO:0003176)
